Organism: Rattus norvegicus
Source: Gene Ontology annotations
Aspect: biological process
Evidence codes: IEP expression pattern; ISO sequence orthology

Genes annotated directly (6):
- Igf1 (insulin-like growth factor 1): involved in, IEP PMID:8674839
- Igfbp3 (insulin-like growth factor binding protein 3): involved in, IEP PMID:8674839
- Inhbb (inhibin subunit beta B): involved in, IEP PMID:7531505
- Ncoa1 (nuclear receptor coactivator 1): acts upstream of or within, ISO
- Ncoa2 (nuclear receptor coactivator 2): acts upstream of or within, ISO
- Ncor1 (nuclear receptor co-repressor 1): acts upstream of or within, ISO

GO term: cellular response to Thyroglobulin triiodothyronine
Any process that results in a change in state or activity of a cell (in terms of movement, secretion, enzyme production, gene expression, etc.) as a result of a Thyroglobulin triiodothyronine stimulus.
Identifier: GO:1904017
Parent terms: is a cellular response to chemical stimulus; is a response to Thyroglobulin triiodothyronine
